Organism: Homo sapiens
Source: DGIdb

Targets (5):
- ALOX5 (arachidonate 5-lipoxygenase): TTD
- VEGFA (vascular endothelial growth factor A): TTD
- DUSP1 (dual specificity phosphatase 1): TTD
- IDO1 (indoleamine 2,3-dioxygenase 1): TTD
- PIN1 (peptidylprolyl cis/trans isomerase, NIMA-interacting 1): TTD

Compound: Avastin+/-Tarceva
